regulation of lateral root development
Arabidopsis thaliana, Gene Ontology annotations

Any process that modulates the frequency, rate or extent of lateral root development.

Identifier: GO:2000023
Parent terms: is a regulation of post-embryonic root development
Regulates: regulates lateral root development
Child terms with annotated genes: negative regulation of lateral root development (10); positive regulation of lateral root development (7)
Aspect: biological process
Evidence codes: IDA direct assay; IMP mutant phenotype; ISS sequence or structural similarity

Genes annotated directly (14):
- AT2G23440 (uncharacterized protein): involved in, IDA PMID:24179096
- CLE18 (CLAVATA3/ESR-RELATED 18): involved in, IDA PMID:22307643
- CLE6 (CLAVATA3/ESR-RELATED 6): involved in, IDA PMID:22307643
- RGF1 (root meristem growth factor 1): involved in, IDA PMID:22307643
- XIP1 (Leucine-rich repeat transmembrane protein kinase family protein): involved in, IMP PMID:25324386
- RGF5 (root meristem growth factor): involved in, IDA PMID:22307643
- RGF9 (root meristem growth factor): involved in, IDA PMID:22307643
- RFC3: acts upstream of or within, IMP; IMP PMID:12581310; IMP PMID:29367414
- RGF6 (root meristem growth factor): involved in, IDA PMID:22307643
- PEN3: involved in, IMP PMID:19648296
- PKL (chromatin remodeling factor CHD3 (PICKLE)): acts upstream of or within, IMP PMID:17010112
- ATX1: involved in, IMP PMID:25205583
- NOXY2 (uncharacterized protein): involved in, IMP PMID:17369372
- AT3G50610 (DNA-directed RNA polymerase II subunit RPB1-like protein): involved in, IDA PMID:24179096

Genes annotated directly: involved in, ISS (5):
- AT3G02242 (root meristem growth factor-like protein)
- RGF2 (root meristem growth factor-like protein)
- RGF3 (root meristem growth factor)
- RGF7 (root meristem growth factor-like protein)
- RGF8 (root meristem growth factor)

Further genes annotated to more specific terms (16):
AT1G18740, AT4G37295, CRY1, EXO70B1, FLP, IAA8, IAA9, MYB100, MYB22, MYB88, MYB93, PIN6, PUCHI, REF6, SHW1, SKP2B
